# MP_DECREASED_SUSCEPTIBILITY_TO_PICORNAVIRIDAE_INFECTION

Organism: Mus musculus
Source: MSigDB 2026.2.Mm, Mammalian Phenotype Ontology

decrease in the likelihood that an organism will develop ill effects from infection with a Picornaviridae virus or from components of or toxins produced by a Picornaviridae virus

Members (12):
Ccl3, Dmd, Mbp, Nfkb1, Oasl1, Peli3, Plp1, Rnf144b, Trim13, Trim29, Ube2s, Uggt1

Exact source: MP:0020938
